cellular response to starvation (GO:0009267)
Caenorhabditis elegans, WormEnrichr library GO Biological Process 2018

Set type: genes annotated to a Gene Ontology biological process

Genes (21):
- kin-29 (Serine/threonine-protein kinase kin-29)
- F54B8.4 (Small, acid-soluble spore protein gamma-type)
- aak-1 (5'-AMP-activated protein kinase catalytic subunit alpha-1)
- epg-8 (MRG domain-containing protein)
- daf-15 (Raptor N-terminal CASPase-like domain-containing protein)
- aak-2 (5'-AMP-activated protein kinase catalytic subunit alpha-2)
- ragc-1 (Ras-related GTP-binding protein C)
- rrp-8 (Ribosomal RNA-processing protein 8)
- nprl-3 (GATOR complex protein NPRL3)
- nprl-2 (Nitrogen permease regulator 2)
- lgg-1 (Protein lgg-1)
- ZK632.12 (uncharacterized protein)
- impt-1 (Protein IMPACT homolog)
- atg-7 (Ubiquitin-like modifier-activating enzyme ATG7)
- atg-5 (Autophagy-related protein 5)
- raga-1 (GTP-binding protein)
- nimk-1 (non-specific serine/threonine protein kinase)
- bec-1 (Beclin homolog)
- depd-5 (DEP domain-containing protein)
- wrn-1 (ATP-dependent helicase wrn-1)
- lgg-2 (Protein lgg;Protein lgg-2)
